Gene list: Fetal Development-L2-Eye-Corneal And Conjunctival Epithelial Cells
Species: Homo sapiens
Database: Enrichr library Azimuth 2023
Set type: marker genes of a cell type
Resource: https://azimuth.hubmapconsortium.org/

Genes (9):
KRT4, SLPI, MUC16, MUC15, LCN2, CEACAM6, CP, LYPD2, MUC4
